Organism: Danio rerio
Source: ZFIN single-gene phenotypes, by affected structure or process
Aspect: zebrafish anatomy

Genes whose perturbation gives this phenotype (9):
- akap12b (A-kinase anchoring protein 12b): (bleb increased amount) WIK/AB + MO2-akap12b ZDB-PUB-070629-13
- apela (apelin receptor early endogenous ligand): (accumulation margin) apela<a141/a141> (AB/TL) ZDB-PUB-140317-12
- bcl2l16 (BCL2 like 16): (filamentous actin oriented) WT + MO1-bcl2l16 + MO4-tp53 ZDB-PUB-130903-36
- cdh2 (cadherin 2, type 1, N-cadherin (neuronal)): (mislocalised) cdh2<m117/m117> ZDB-PUB-071210-3
- cdx1b (caudal type homeobox 1 b): (decreased amount) WT + MO1-cdx1b ZDB-PUB-080226-5
- mcu (mitochondrial calcium uniporter): (filamentous actin oriented) WT + MO1-mcu ZDB-PUB-130903-36
- nhsl1b (NHS-like 1b): (direction) uaa6Tg + MO2-nhsl1b (AB) ZDB-PUB-250303-9
- ppp1r12a (protein phosphatase 1, regulatory subunit 12A): (bleb increased amount) WIK/AB + MO3-ppp1r12a ZDB-PUB-090616-51
- tbx16 (T-box transcription factor 16): (spatial pattern) WT + MO1-tbx16 + MO2-tbx16 ZDB-PUB-110503-11

Further genes annotated to more specific terms (3):
clec14a, pbx4, etsrp

Phenotype: mesodermal cell
A cell of the middle germ layer of the embryo.
Identifier: ZFA:0009138
Synonyms: mesoblast; mesoderm cell
Parent terms: is a anatomical entity; is a cell; part of mesoderm
Child terms with annotated genes: embryonic blood vessel endothelial progenitor cell (3)
